PMC3102668-pone.0019774.s021.xls-LT10 Vs LT9-down Regulation-Pig Gene Symbol
Homo sapiens, Enrichr library Rummagene signatures

Study: PMC3102668
Set type: gene sets mined from supplementary tables of open-access papers
Resource: https://rummagene.com/

Labelled down (16):
- AMPD1 (adenosine monophosphate deaminase 1)
- CACNG1 (calcium voltage-gated channel auxiliary subunit gamma 1)
- EGF (epidermal growth factor)
- ENO3 (enolase 3)
- FUT1 (fucosyltransferase 1 (H blood group))
- GPI (glucose-6-phosphate isomerase)
- MAPK12 (mitogen-activated protein kinase 12)
- MYL11 (myosin light chain 11)
- PFKM (phosphofructokinase, muscle)
- PGAM2 (phosphoglycerate mutase 2)
- PGK1 (phosphoglycerate kinase 1)
- PKM (pyruvate kinase M1/2)
- PRKAA2 (protein kinase AMP-activated catalytic subunit alpha 2)
- RPLP1 (ribosomal protein lateral stalk subunit P1)
- RYR1 (ryanodine receptor 1)
- SUCLG1 (succinate-CoA ligase GDP/ADP-forming subunit alpha)
